# chitobiosyldiphosphodolichol beta-mannosyltransferase activity

Organism: Macaca mulatta
Source: Gene Ontology annotations
Aspect: molecular function
Evidence codes: IEA electronic annotation

Catalysis of the reaction: an N,N'-diacetylchitobiosyl-diphospho-di-trans,poly-cis-dolichol + GDP-alpha-D-mannose = a beta-D-Man-(1->4)-beta-D-GlcNAc-(1->4)-alpha-D-GlcNAc-diphospho-di-trans,poly-cis-dolichol + GDP + H+.

Genes annotated directly (1):
- ALG1 (ALG1 chitobiosyldiphosphodolichol beta-mannosyltransferase): enables, IEA

Identifier: GO:0004578
Parent terms: is a beta-1,4-mannosyltransferase activity; is a GlcNAc(2)-PP-Dol mannosyltransferase activity
